# intercellular transport

Organism: Saccharomyces cerevisiae S288C
Source: Gene Ontology annotations
Aspect: biological process
Evidence codes: IEA electronic annotation

The movement of substances between cells.

Genes annotated directly: involved in, IEA (4):
APS1, ASM4, NUP120, NUP53

Identifier: GO:0010496
Parent terms: is a transport
